Organism: Homo sapiens
Source: DisGeNET, all sources
Class: Disease or Syndrome

Score 0.3 or more (6):
- TNF (tumor necrosis factor)
- KCNH2 (potassium voltage-gated channel subfamily H member 2)
- TRPM4 (transient receptor potential cation channel subfamily M member 4)
- IFNG (interferon gamma)
- INS (insulin)
- SLC4A3 (solute carrier family 4 member 3)

Score 0.1 to 0.3 (51):
ITPR1, IL18, CCL5, ABCC8, DYNLL1, CALM1, SCN5A, TRDN, CALM2, CACNA1C, KCND3, TGFBR2, CACNA1A, CACNA2D1, CACNB2, DSP, ENO2, GBA1, HBB, HMGCL, KCNJ5, KCNJ8, LIPA, LY6E, ATXN3,
MYBPC3, PKP2, PLN, POR, ATXN1, ATXN2, SCN1B, SCN2B, SCN10A, TBP, TGFBR1, TSPYL1, SLMAP, KCNE3, HCN4, ABCC9, AKAP9, SLC19A2, GPD1L, KCNE5, RANGRF, NDUFB11, SCN3B, SLC2A10, TANGO2,
CEP85L

Score below 0.1, mostly text-mined (353):
CASP3, ATXN7, ATXN8OS, TP53, BCL11A, TWNK, ATN1, FXN, HBG2, IL6, CXCL8, MYB, SPTBN2, TPO, UGT1A1, EDN1, HBA1, HBA2, IL1B, KCNQ1, CDKN2A, ACE, FGF14, G6PD, GFAP,
MTHFR, PDYN, PLAT, AKT1, ALB, GABPA, HBG1, LCN2, NEFL, NFE2L2, PPP2R2B, PRKCG, S100B, SCD, ELOVL4, VEGFA, CACNA1G, NOS1AP, PLA2G15, ATXN10, PLEKHG4, ACSS2, ACCS, SLITRK1, C9orf72,
MIR122, EMSLR, GRK2, ANGPT1, APOE, BDNF, CSF2, ERBB2, F2R, GPC5, GSTM1, HCRT, HMGB1, IGFALS, ITPR3, KCNC3, KCNJ2, MBL2, MPO, MT-CO1, NHS, PGF, POMC, PTGS2, REN,
RNU1-4, CCL2, SOD1, THBS1, TLR4, TNNI3, UGT1A, GDF15, STUB1, NOP56, PPP1R15A, ELOVL5, NLRP3, RN7SL263P, H3P10, ASIC1, ACHE, ACLY, ACTB, ADCY6, ADH5, ADRB2, AIF1, ALOX15, AMBP,
ANG, ANGPT2, SLC25A4, SLC25A6, ANXA1, ANXA6, AQP4, AR, ARSA, ATP1A3, ATR, AVPR1B, AVPR2, BAX, BCL2, CALCR, CALM3, CALR, CAPN1, CAPS, CASQ2, CAT, CBS, CD28, TNFRSF8,
CD40, CD40LG, CDKN1A, CRK, CRP, MAPK14, CSF3, CSTB, DAB1, EBM, EGFR, EIF4EBP1, ELANE, EPHB4, ESR1, ETFA, F5, FBN1, FGF2, FPR1, MTOR, GAD2, GAPDH, GCLC, GSR,
GSTM2, GSTP1, GSTT1, SERPIND1, HDAC2, HIF1A, HK2, HLA-A, HLA-B, HLA-C, HLA-DQB1, HLA-DRB1, HMOX1, HSD11B2, HSPA5, HTR1E, ICAM1, IFI27, IFRD1, IGF1, IL2, IL4R, IL7, IL10, IL11,
IL13, IL17A, INSRR, ITGA2B, ITGB1, KCND2, KCNE1, KRAS, LAMC2, LBR, LGALS3, LMNA, LTC4S, MEFV, MIPEP, MME, MMP9, MSD, MT-CO2, MUC1, MYCN, NCAM1, NEUROD1, NFKB1, NOS2,
NT5E, OAT, PAPPA, PAX5, PDE4A, PGR, PIK3CA, PIK3CB, PIK3CD, PIK3CG, PLA2G1B, PMCH, PMS2, POLG, PTPA, MAPK1, MAPK3, PSMD9, PTGS1, PVR, RAN, RNU2-1, ROS1, RPS6KB1, RYR2,
S100A1, SCN2A, SCT, CCL3, SDC1, SELE, SELP, SEMA3F, SLC6A8, SLCO1A2, SMN1, SST, SSTR1, SSTR4, SSTR5, STAT3, SYN1, SYP, TEK, TFRC, TIMP3, TM7SF2, TMSB4X, CRISP2, TTR,
UGCG, VHL, YWHAZ, AIMP2, CDC7, TNFSF14, TNFRSF6B, ARHGEF7, SLC7A7, TBX19, GRAP2, RAPGEF5, MTSS1, ZEB2, MVP, TNFSF15, DNM1L, CEBPZ, SIGMAR1, SEMA3A, ZNRD2, AHSA1, SLCO1B1, KLF1, DCTN6,
MASP2, HBS1L, HPSE, CYP46A1, MTMR11, AFG3L2, MGLL, FAN1, PLA2R1, MLC1, PHLPP1, PART1, RNF19A, DNAAF9, SS18L1, POLDIP2, HAVCR1, RNU1-1, PPA2, IL37, HPGDS, ANGPTL3, SGSM3, DUOX2, NOX4,
ASCC1, TMED7, ANGPTL4, PRKAG2, NLK, WWOX, LUC7L3, IL17D, DUOX1, UGT1A10, UGT1A8, UGT1A7, UGT1A6, UGT1A4, ERBIN, MYDGF, RETN, AKR1B10, RHBDF1, CPLANE1, AGBL2, LPCAT1, SPZ1, UBASH3B, KRT90P,
AZIN2, OSCAR, RBM45, SLCO6A1, OR2AG1, TTBK2, PLB1, DDX53, PRSS55, IL27, BTBD8, VSX2, GADL1, TGM6, TICAM2, GSTK1, LINC01550, MIR155, MIR21, MIR574, MIR648, C20orf181, TMED7-TICAM2, LOC102724560, MTCO2P12,
LINC02605, H3P23, H3P40

Disease: Cardiac Arrest
UMLS: C0018790
